Curated gene-disease associations, Comparative Toxicogenomics Database
Organism: Homo sapiens

Neuromuscular Diseases: TPI1 (PMID 8503454); XK (PMID 8004674, 8619554)
Neuromyelitis Optica: AQP4 (PMID 18509235, 24070676); GFAP (PMID 18509235); MBP (PMID 18509235)
Neuronal intestinal pseudoobstruction: ERBB3 (OMIM 243180)
Neuronal intranuclear inclusion disease: NOTCH2NLC (PMID 31332380, 31332381)
Neuronopathy, Distal Hereditary Motor, Type IIB: HSPB1 (OMIM 608634)
Neuronopathy, Distal Hereditary Motor, Type V: GARS1 (OMIM 600794); REEP1 (OMIM 614751)
Neuronopathy, Distal Hereditary Motor, Type Viib: DCTN1 (OMIM 607641)
Neuropathy ataxia and retinitis pigmentosa: ATP6 (PMID 27129022)
Neuropathy, Distal Hereditary Motor, Type IIA: HSPB8 (OMIM 158590)
Neuropathy, Distal Hereditary Motor, Type VIIA: SLC5A7 (OMIM 158580)
Neuropathy, Hereditary Sensory And Autonomic, Type I, With Cough And Gastroesophageal Reflux: RFC1 (OMIM 614575)
Neuropathy, Hereditary Sensory And Autonomic, Type IIB: RETREG1 (OMIM 613115)
Neuropathy, Hereditary Sensory, with Spastic Paraplegia, Autosomal Recessive: CCT5 (OMIM 256840)
Neuropathy, Painful: HMGB1 (PMID 27474498); THBD (PMID 27474498)
Neuropathy, hereditary motor and sensory, LOM type: NDRG1 (OMIM 601455)
Neuropathy, hereditary motor and sensory, Okinawa type: TFG (OMIM 604484)
Neuropathy, hereditary motor and sensory, Russe type: HK1 (OMIM 605285)
Neutral Lipid Storage Disease with Myopathy: PNPLA2 (OMIM 610717)
Neutropenia, Nonimmune Chronic Idiopathic, Adult: GFI1 (OMIM 607847)
Neutropenia, Severe Congenital, Autosomal Dominant 1: ELANE (OMIM 202700)
Neutropenia, Severe Congenital, Autosomal Dominant 2: GFI1 (OMIM 613107)
Neutropenia, Severe Congenital, Autosomal Recessive 3: HAX1 (OMIM 610738); VPS45 (PMID 23599270)
Neutropenia, Severe Congenital, Autosomal Recessive 4: G6PC3 (OMIM 612541)
Neutropenia, Severe Congenital, X-Linked: WAS (PMID 17724125)
Neutrophil Immunodeficiency Syndrome: RAC2 (OMIM 608203)
Neutrophilia, Hereditary: CSF3R (OMIM 162830)
Nevi and Melanomas: BAP1 (PMID 21874003)
Nevo syndrome: PLOD1 (PMID 15666309)
Nevus: MTAP (PMID 19578365); PLA2G6 (PMID 19578365)
Nevus, Epithelioid and Spindle Cell: BAP1 (PMID 25231345)
Nevus, Pigmented: NF1 (PMID 25119042); SUZ12 (PMID 25119042)
Nevus, Sebaceous of Jadassohn: HRAS (PMID 22683711); KRAS (PMID 22683711); NRAS (OMIM 163200)
Newfoundland Rod-Cone Dystrophy: RLBP1 (OMIM 607476)
Nicolaides Baraitser syndrome: SMARCA2 (PMID 22366787)
Niemann-Pick Disease, Type A: SMPD1 (OMIM 257200)
Niemann-Pick Disease, Type B: SMPD1 (OMIM 607616)
Niemann-Pick Disease, Type C: LIPA (PMID 20557099); NPC1 (PMID 22216111, 9802331)
Niemann-Pick Diseases: SMPD1 (PMID 12631268); SPMD1 (PMID 28000031)
Niemann-Pick disease, type C2: NPC2 (OMIM 607625)
Night Blindness: NRL (PMID 12796249, 15591106)
